Organism: Homo sapiens
Source: DisGeNET, all sources
Class: Mental or Behavioral Dysfunction

Score 0.3 or more (115):
- DRD2 (dopamine receptor D2)
- OPRM1 (opioid receptor mu 1)
- SLC6A4 (solute carrier family 6 member 4)
- FAAH (fatty acid amide hydrolase)
- CYP2D6 (cytochrome P450 family 2 subfamily D member 6 (gene/pseudogene))
- CNR1 (cannabinoid receptor 1)
- GRM5 (glutamate metabotropic receptor 5)
- NPY (neuropeptide Y)
- OPRD1 (opioid receptor delta 1)
- SLC22A3 (solute carrier family 22 member 3)
- WDR11 (WD repeat domain 11)
- ADARB2 (adenosine deaminase RNA specific B2 (inactive))
- ATP1B1 (ATPase Na+/K+ transporting subunit beta 1)
- CDH13 (cadherin 13)
- CFTR (CF transmembrane conductance regulator)
- CHRM2 (cholinergic receptor muscarinic 2)
- CHRNA5 (cholinergic receptor nicotinic alpha 5 subunit)
- DDX1 (DEAD-box helicase 1)
- DNAH8 (dynein axonemal heavy chain 8)
- DOCK1 (dedicator of cytokinesis 1)
- DSCAM (DS cell adhesion molecule)
- EHHADH (enoyl-CoA hydratase and 3-hydroxyacyl CoA dehydrogenase)
- ETV6 (ETS variant transcription factor 6)
- FHIT (fragile histidine triad diadenosine triphosphatase)
- GRIA4 (glutamate ionotropic receptor AMPA type subunit 4)
- GRIK2 (glutamate ionotropic receptor kainate type subunit 2)
- GRM7 (glutamate metabotropic receptor 7)
- INSR (insulin receptor)
- AFF3 (ALF transcription elongation factor 3)
- ABLIM1 (actin binding LIM protein 1)
- MSRA (methionine sulfoxide reductase A)
- MYO6 (myosin VI)
- NRCAM (neuronal cell adhesion molecule)
- PBX1 (PBX homeobox 1)
- PDE1C (phosphodiesterase 1C)
- PMAIP1 (phorbol-12-myristate-13-acetate-induced protein 1)
- PRKCE (protein kinase C epsilon)
- PRKCH (protein kinase C eta)
- QSOX1 (quiescin sulfhydryl oxidase 1)
- RAD51B (RAD51 paralog B)
- SLC10A2 (solute carrier family 10 member 2)
- EIPR1 (EARP complex and GARP complex interacting protein 1)
- CSRP3 (cysteine and glycine rich protein 3)
- BCAR3 (BCAR3 adaptor protein, NSP family member)
- MKNK1 (MAPK interacting serine/threonine kinase 1)
- PRPF4 (pre-mRNA splicing tri-snRNP complex factor PRPF4)
- PIWIL1 (piwi like RNA-mediated gene silencing 1)
- NRXN3 (neurexin 3)
- AKAP7 (A-kinase anchoring protein 7)
- CXCL14 (C-X-C motif chemokine ligand 14)
- CHD1L (chromodomain helicase DNA binding protein 1 like)
- SLK (STE20 like kinase)
- FARP1 (FERM, ARH/RhoGEF and pleckstrin domain protein 1)
- PATJ (PATJ crumbs cell polarity complex component)
- ABCC4 (ATP binding cassette subfamily C member 4 (PEL blood group))
- KLF12 (KLF transcription factor 12)
- PLA2R1 (phospholipase A2 receptor 1)
- LIMCH1 (LIM and calponin homology domains 1)
- SAMD4A (sterile alpha motif domain containing 4A)
- XPO6 (exportin 6)
- FKBP15 (FKBP prolyl isomerase family member 15)
- SYNE1 (spectrin repeat containing nuclear envelope protein 1)
- RHBDD3 (rhomboid domain containing 3)
- TIAM2 (TIAM Rac1 associated GEF 2)
- FAM184B (family with sequence similarity 184 member B)
- CTNNA3 (catenin alpha 3)
- CD274 (CD274 molecule)
- NME7 (NME/NM23 family member 7)
- POLR1D (RNA polymerase I and III subunit D)
- SLC45A2 (solute carrier family 45 member 2)
- MPC1 (mitochondrial pyruvate carrier 1)
- CHCHD3 (coiled-coil-helix-coiled-coil-helix domain containing 3)
- APPL2 (adaptor protein, phosphotyrosine interacting with PH domain and leucine zipper 2)
- CCDC91 (coiled-coil domain containing 91)
- PACS1 (phosphofurin acidic cluster sorting protein 1)
- FRMD4A (FERM domain containing 4A)
- PARVA (parvin alpha)
- MYO5C (myosin VC)
- TENM2 (teneurin transmembrane protein 2)
- GBA3 (glucosylceramidase beta 3 (gene/pseudogene))
- XYLT1 (xylosyltransferase 1)
- CSMD1 (CUB and Sushi multiple domains 1)
- CDCP1 (CUB domain containing protein 1)
- PCDH15 (protocadherin related 15)
- FAM184A (family with sequence similarity 184 member A)
- ZNF385D (zinc finger protein 385D)
- TTC21B (tetratricopeptide repeat domain 21B)
- THSD4 (thrombospondin type 1 domain containing 4)
- SEMA6D (semaphorin 6D)
- CSRNP3 (cysteine and serine rich nuclear protein 3)
- ZNF606 (zinc finger protein 606)
- FHOD3 (formin homology 2 domain containing 3)
- COLEC12 (collectin subfamily member 12)
- LRMDA (leucine rich melanocyte differentiation associated)
- RTL6 (retrotransposon Gag like 6)
- HYCC1 (hyccin PI4KA lipid kinase complex subunit 1)
- AGBL4 (AGBL carboxypeptidase 4)
- ZNF804A (zinc finger protein 804A)
- CADPS2 (calcium dependent secretion activator 2)
- SLC2A13 (solute carrier family 2 member 13)
- XKR4 (XK related 4)
- CSMD3 (CUB and Sushi multiple domains 3)
- ANO4 (anoctamin 4)
- BPIFA2 (BPI fold containing family A member 2)
- MACROD2 (mono-ADP ribosylhydrolase 2)
- MPP7 (MAGUK p55 scaffold protein 7)
- SPMIP5 (sperm microtubule inner protein 5)
- LDLRAD3 (low density lipoprotein receptor class A domain containing 3)
- OR51E1 (olfactory receptor family 51 subfamily E member 1)
- C19orf18 (chromosome 19 open reading frame 18)
- ZNF366 (zinc finger protein 366)
- CERS6 (ceramide synthase 6)
- HSPA12A (heat shock protein family A (Hsp70) member 12A)
- TMPRSS7 (transmembrane serine protease 7)
- C5orf63 (chromosome 5 open reading frame 63)

Score 0.1 to 0.3 (7):
- BDNF (brain derived neurotrophic factor)
- FKBP5 (FKBP prolyl isomerase 5)
- NR3C1 (nuclear receptor subfamily 3 group C member 1)
- GULOP (gulonolactone (L-) oxidase, pseudogene)
- HCRT (hypocretin neuropeptide precursor)
- MAOA (monoamine oxidase A)
- SLC6A3 (solute carrier family 6 member 3)

Score below 0.1, mostly text-mined (282):
OPRK1, COMT, IL6, WAS, PDYN, CREB1, CRHR1, CRHR2, CRP, DRD4, GH1, HTR2A, PPP1R1B, AGRP, ALB, ERCC8, CNR2, CSH1, CSH2, EPO, FOSB, HSPA9, NKTR, OXTR, POMC,
SIGMAR1, TAAR1, ACTB, AMPH, ARRB2, BCHE, CCND1, CECR, CRH, CYP2B6, CYP2C19, CYP3A4, DNASE1L3, DRD1, DRD3, FGD1, GDNF, GSN, GSTM1, HTR1B, HTR2C, IGF1, NTS, PNOC, RASGRF2,
SLC1A2, TCF21, TGFB1, TLR4, TNF, TXN, KAT2B, BAG3, CLOCK, CARTPT, NMU, BBC3, GAL, ACKR3, MIR143, NPS, LOC107987479, LOC110806262, A2M, ADCYAP1, ADH1B, ADH1C, ADRA1A, ADRA2B, ADRB2,
AHR, AMY1A, AMY1B, AMY1C, ANPEP, AR, ARRB1, ARSF, ASL, BRS3, CAD, CAMK2B, CAPS, CD40, CDK5, CDS1, CEACAM5, CEL, CEACAM3, CEACAM7, CHRNA4, CCR5, CPA1, CREBBP, CREM,
CSE1L, CSF2, CTAA1, CTNND1, CYP2A6, CYP2C9, CYP2C18, CYP19A1, DBH, DBT, ACE, NQO1, EDNRA, EDNRB, ELANE, ELK3, ENO1, EPHB2, ETFA, FANCB, FGF2, FGF14, FLT4, FMO3, FN1,
MTOR, GABPA, GABRA1, GABRA2, GABRG2, GCG, GHSR, GLP1R, GLS, GPR42, GPT, GSK3B, GSTP1, GSTT1, GTS, HBB, HMGB1, HSPB1, HSPB2, HTR2B, HTR3A, IAPP, IFNG, CXCL8, IL10,
IL16, KRAS, KRT7, LAMC2, LEP, LGALS1, LNPEP, LTBP3, MAOB, CD46, KITLG, MMP2, MSN, MTHFR, MUC1, NFE2L2, NFKB1, NHS, NQO2, NOTCH4, PNP, NTRK2, OPRL1, CFP, ABCB1,
ABCB4, SERPINB6, PITX2, PLG, SERPINF2, POLG, PRKCB, PKN1, MAPK1, PRL, PSEN2, PSG2, PSMD4, PTBP1, RORA, RPS19, SAT1, CCL3, SRSF1, SLC18A2, SMS, SSTR4, STAT5A, STX1A, SULT1A1,
TACR1, TAL1, TH, TJP1, TLR2, TP53, TPH1, TTR, UGT2B17, TRPV1, CXCR4, ST8SIA4, ARHGEF7, WASF1, HSPB3, NOL3, PKD2L1, ARTN, LPAR2, HACD1, ABCG2, ATG5, GAL3ST1, BCAR1, TOX,
NDRG1, CAP1, SLC35A1, SORBS1, CXCR6, CBX1, DSTN, SPACA9, SARM1, COMMD3, BRD4, SLC7A11, PLA2G15, PART1, PHGDH, ASCC1, SPG21, SCLY, GPR88, SIAE, CASZ1, OXR1, IMPACT, INTS8, PSENEN,
ACSS2, TWNK, NMUR2, CHPT1, PRX, HAMP, PTBP2, MCCC2, PDF, MLST8, VKORC1, GCC1, DHDDS, PARP9, CALN1, EBPL, ACCS, PPP1R9B, IL33, MORN4, TPH2, ERFE, DDX53, SLC17A8, BPIFA4P,
DPPA3, MIR29C, C20orf181, TMX2-CTNND1, LINC02210-CRHR1, CST12P, H3P40

Disease: Drug abuse
UMLS: C0013146
